Organism: Rattus norvegicus
Source: Alliance of Genome Resources disease annotations
Evidence codes: IEA electronic annotation

Associated genes (1):
- Brip1 (BRCA1 interacting DNA helicase 1): implicated via orthology, IEA based on BRIP1 (Hsa)

Disease: Fanconi anemia complementation group J
A Fanconi anemia that has material basis in homozygous or compound heterozygous mutation in the BRIP1 gene on chromosome 17q22.
Identifier: DOID:0111097
Synonyms: FANCJ
Parent terms: is a monogenic disease; is a Fanconi anemia
